Organism: Homo sapiens
Source: Enrichr library huMAP
Set type: proteins that physically interact with the named protein or belong to its complex
Resource: http://proteincomplexes.org/

Genes (11):
ACTR6, BRD8, EPC2, JAZF1, MBTD1, MEAF6, MORF4L1, MORF4L2, TRRAP, VPS72, YEATS4

Gene list: KAT5
